Organism: Escherichia coli K-12
Source: Gene Ontology annotations
Aspect: cellular component
Evidence codes: IDA direct assay; IPI physical interaction

Genes annotated directly (2):
- pabA: part of, IDA PMID:8679677; IPI PMID:8679677
- pabB: part of, IDA PMID:8679677; IPI PMID:8679677

GO term: aminodeoxychorismate synthase complex
A heterodimeric protein complex that possesses 4-amino-4-deoxychorismate synthase activity.
Identifier: GO:0009356
Synonyms: ADC synthase complex
Parent terms: is a intracellular protein-containing complex; is a catalytic complex
